Structure: transmedullary neuron Tm26
Species: Drosophila melanogaster
Database: Alliance of Genome Resources curated wild-type expression
Description: Transmedullary wide-field neuron that terminates in lobula layer 5 with both fine and bleb-type arborizations. It displays fine arborizations in medulla layers M2, M3, M4, M5, M6, the serpentine layer, M8 and M9, and has bleb-type arborizations in layer M8 (Morante and Desplan, 2008; Fischbach and Dittrich, 1989).
Identifier: FBbt:00003814
Synonyms: Tm26
Parent terms: is a wide field transmedullary neuron

Genes expressed here (1):
- ey (eyeless): (adult stage, in situ reporter) PMID:18403201
